GO term: histone H3K27me3 reader activity
Species: Caenorhabditis elegans
Database: Gene Ontology annotations
Description: A histone reader that recognizes a histone H3 trimethylated at lysine 27.
Identifier: GO:0061628
Parent terms: is a histone H3 reader activity
Aspect: molecular function
Evidence codes: IDA direct assay; IPI physical interaction

Genes annotated directly (2):
- uad-2 (Chromo domain-containing protein): enables, IDA PMID:34187893
- his-24 (Histone 24): enables, IPI with UniProtKB:P08898 PMID:23028351
